Organism: Aspergillus nidulans FGSC A4
Source: Gene Ontology annotations
Aspect: molecular function
Evidence codes: IBA biological aspect of ancestor; IEA electronic annotation

Genes annotated directly (3):
- ANIA_08551: enables, IBA; IEA
- ANIA_08935: enables, IBA
- tktA: enables, IBA; IEA

GO term: transketolase activity
Catalysis of the reversible transfer of a 2-carbon ketol group (CH2OH-CO-) from a ketose phosphate donor to an aldose phosphate acceptor.
Identifier: GO:0004802
Parent terms: is a transketolase or transaldolase activity
